GO term: negative regulation of response to cytokine stimulus
Species: Canis lupus familiaris
Database: Gene Ontology annotations
Description: Any process that decreases the rate, frequency, or extent of a response to cytokine stimulus.
Identifier: GO:0060761
Parent terms: is a negative regulation of response to stimulus; is a regulation of response to cytokine stimulus
Regulates: negatively regulates response to cytokine
Child terms with annotated genes: negative regulation of cytokine-mediated signaling pathway (36); negative regulation of response to type II interferon (2)
Aspect: biological process
Evidence codes: IBA biological aspect of ancestor; IEA electronic annotation

Genes annotated directly (4):
- APOA1 (apolipoprotein A1): involved in, IEA
- MAPK7 (mitogen-activated protein kinase 7): involved in, IEA
- SH2B3 (SH2B adaptor protein 3): involved in, IBA; IEA
- TLE5 (TLE family member 5, transcriptional modulator): involved in, IEA

Further genes annotated to more specific terms (34):
HSF4, CACTIN, STAT2, OAS1, NR1H4, NLRC5, PALM3, TTLL12, METTL3, PARP14, OTOP1, F2RL1, CARD8, SORL1, PADI2, ACKR5, OAS3, DCST1, IL36RN, ANXA4, TRAIP, GPS2, USP25, ISG15, CCDC3,
BIRC7, IL1RN, SLIT3, TAX1BP1, OTUD4, CNOT7, SAMHD1, GAS6, PTPRC
